regulation of mitotic nuclear division
Canis lupus familiaris, Gene Ontology annotations

Any process that modulates the frequency, rate or extent of mitosis.

Identifier: GO:0007088
Synonyms: regulation of mitosis
Parent terms: is a regulation of mitotic cell cycle; is a regulation of cell cycle process; is a regulation of nuclear division
Regulates: regulates mitotic nuclear division
Child terms with annotated genes: negative regulation of mitotic nuclear division (30); positive regulation of mitotic nuclear division (24); regulation of mitotic cell cycle spindle assembly checkpoint (11)
Aspect: biological process
Evidence codes: IBA biological aspect of ancestor; IEA electronic annotation

Genes annotated directly (1):
- FBXO43 (F-box protein 43): involved in, IEA; IBA

Genes annotated directly: involved in, IEA (5):
BORA, FBXO5, FBXW5, OBSL1, PDXP

Genes annotated directly: involved in, IBA; IEA (5):
CUL9 CUL7 CCDC8 CDCA2 MKI67

Further genes annotated to more specific terms (58):
ZWILCH, HASPIN, IL1B, EREG, KLHL22, LOC100684931, INS, BUB1B, ATM, BMP7, CDC23, TGFA, MAD1L1, LCMT1, LRP5, GEN1, TOM1L1, ZW10, EGF, BIRC5, ANAPC5, TTK, PDGFRB, EPGN, MAD2L1,
TRIP13, BTC, NUP62, BMP4, ANAPC7, NME6, DMRT1, ZWINT, KNTC1, A0A8I3P4A2, SKA3, TPR, MAD2L1BP, XRCC3, ANAPC15, CD28, EDN1, SPDL1, USP44, CDK5RAP2, CDC16, ZNF207, IGF2, BUB1, PDGFB,
TEX14, RAD21, IK, PLK1, NDC80, ANAPC11, CDC20, LOC100687713
